Gene list: SNU-81
Species: Homo sapiens
Database: Harmonizome dataset COSMIC Cell Line Gene CNV Profiles
Description: cell line derived from large_intestine (Cancer Cell Line Encyclopedia)
Set type: cell line
Association: gene-cell line associations by copy number variation of gene across cell lines
Measurement: copy number variation by microarray

High copy number (17):
OR11H12, LOC642426, POTEG, POTEM, OR11H2, OR4M1, OR4Q3, OR4K1, OR4N2, OR4K5, OR4K2, IGHG1, IGHE, IGHD, ADAM6, FAM30A, LINC00226
